microRNA set: histidyl-tRNA aminoacylation (GO:0006427)
Species: Mus musculus
Database: miEAA, GO Annotations indirect mature

microRNAs (1):
mmu-miR-129-5p
